Badhamia polycephala: curated Gene Ontology annotations
Source: UniProt-GOA
Evidence codes: EXP inferred from experiment; ISS sequence or structural similarity

mitochondrial inner membrane (cellular component, GO:0005743)
- COX1 (Cytochrome c oxidase subunit 1): located in, ISS

(-)-E-beta-caryophyllene synthase activity (molecular function, GO:0080016)
- TPS4 (Terpene synthase 4): enables, EXP PMID:31839833
- TPS1 (Terpene synthase 1): enables, EXP PMID:31839833

ATP hydrolysis activity (molecular function, GO:0016887)
- ARDD (Actin, spherule isoform): enables, ISS
- ARDA (Actin, plasmodial isoform): enables, ISS

GTPase activity (molecular function, GO:0003924)
- ALTBN (Tubulin alpha-1B chain): enables, ISS
- ALTA (Tubulin alpha-1A chain): enables, ISS
- RAP1 (Ras-related protein Rap-1): enables, ISS
- ALTBE (Tubulin alpha-2B chain): enables, ISS
- RAS1 (Ras-like protein 1): enables, ISS
- RAS-2 (Ras-like protein 2): enables, ISS

cytochrome-c oxidase activity (molecular function, GO:0004129)
- COX1: enables, ISS

myrcene synthase activity (molecular function, GO:0050551)
- TPS1: enables, EXP PMID:31839833
